# chromosome condensation

Organism: Escherichia coli K-12
Source: Gene Ontology annotations
Aspect: biological process
Evidence codes: IDA direct assay; IEA electronic annotation; IMP mutant phenotype; NAS non-traceable author statement

The progressive compaction of dispersed interphase chromatin into threadlike chromosomes prior to mitotic or meiotic nuclear division, or during apoptosis, in eukaryotic cells.

Genes annotated directly (3):
- mukB (chromosome partitioning protein MukB): involved in, IMP PMID:16740950; IDA PMID:18376412; NAS PMID:19674109; IEA
- mukE (chromosome partitioning protein MukE): involved in, NAS PMID:19674109; IEA
- mukF (chromosome partitioning protein MukF): involved in, NAS PMID:19674109

Complexes and other annotated entities (1):
- MukBEF condensin complex: involved in, NAS PMID:19674109

Identifier: GO:0030261
Synonyms: eukaryotic chromosome condensation; nuclear chromosome condensation
Parent terms: is a chromosome organization
